Organism: Homo sapiens
Source: DSigDB
Evidence: kinase inhibitor profiling, LINCS panel

Targets (135):
- ERBB2 (erb-b2 receptor tyrosine kinase 2): 15.0% of control activity at 10uM
- ACVR1B (activin A receptor type 1B): 1.0% of control activity at 10uM
- FRK (fyn related Src family tyrosine kinase): 0.0% of control activity at 10uM
- DDR2 (discoidin domain receptor tyrosine kinase 2): 0.0% of control activity at 10uM
- PRKAA2 (protein kinase AMP-activated catalytic subunit alpha 2): 7.9% of control activity at 10uM
- SIK1 (salt inducible kinase 1): 0.3% of control activity at 10uM
- ABL1 (ABL proto-oncogene 1, non-receptor tyrosine kinase): 0.0% of control activity at 10uM; 1.4% of control activity at 10uM; 0.1% of control activity at 10uM; 3.3% of control activity at 10uM
- TAOK2 (TAO kinase 2): 2.4% of control activity at 10uM
- FGFR1 (fibroblast growth factor receptor 1): 0.3% of control activity at 10uM
- GRK4 (G protein-coupled receptor kinase 4): 7.9% of control activity at 10uM
- BMPR1A (bone morphogenetic protein receptor type 1A): 0.1% of control activity at 10uM
- EPHB1 (EPH receptor B1): 0.0% of control activity at 10uM
- STK10 (serine/threonine kinase 10): 0.0% of control activity at 10uM
- PTK2B (protein tyrosine kinase 2 beta): 9.0% of control activity at 10uM
- RET (ret proto-oncogene): 0.1% of control activity at 10uM
- RIOK3 (RIO kinase 3): 5.1% of control activity at 10uM
- CDC42BPG (CDC42 binding protein kinase gamma): 0.5% of control activity at 10uM
- MAPK9 (mitogen-activated protein kinase 9): 2.6% of control activity at 10uM
- PHKG1 (phosphorylase kinase catalytic subunit gamma 1): 12.0% of control activity at 10uM
- FGFR2 (fibroblast growth factor receptor 2): 0.5% of control activity at 10uM
- ACVR2B (activin A receptor type 2B): 1.8% of control activity at 10uM
- MAP3K19 (mitogen-activated protein kinase kinase kinase 19): 6.0% of control activity at 10uM
- MET (MET proto-oncogene, receptor tyrosine kinase): 1.6% of control activity at 10uM; 5.4% of control activity at 10uM; 3.9% of control activity at 10uM
- GAK (cyclin G associated kinase): 5.6% of control activity at 10uM
- ACVR1 (activin A receptor type 1): 0.0% of control activity at 10uM
- AURKA (aurora kinase A): 6.8% of control activity at 10uM
- MAP3K9 (mitogen-activated protein kinase kinase kinase 9): 0.6% of control activity at 10uM
- MAP4K4 (mitogen-activated protein kinase kinase kinase kinase 4): 3.7% of control activity at 10uM
- RIOK1 (RIO kinase 1): 5.8% of control activity at 10uM
- MAPK11 (mitogen-activated protein kinase 11): 11.0% of control activity at 10uM
- TAOK3 (TAO kinase 3): 4.0% of control activity at 10uM
- SIK2 (salt inducible kinase 2): 7.6% of control activity at 10uM
- TNNI3K (TNNI3 interacting kinase): 0.0% of control activity at 10uM
- STK32A (serine/threonine kinase 32A): 8.2% of control activity at 10uM
- FES (FES proto-oncogene, tyrosine kinase): 0.4% of control activity at 10uM
- PRKD1 (protein kinase D1): 9.3% of control activity at 10uM
- CDKL2 (cyclin dependent kinase like 2): 0.5% of control activity at 10uM
- PAK1 (p21 (RAC1) activated kinase 1): 6.8% of control activity at 10uM
- EPHB3 (EPH receptor B3): 0.0% of control activity at 10uM
- MAP3K3 (mitogen-activated protein kinase kinase kinase 3): 0.8% of control activity at 10uM
- FGFR4 (fibroblast growth factor receptor 4): 7.4% of control activity at 10uM
- LIMK1 (LIM domain kinase 1): 0.0% of control activity at 10uM
- LIMK2 (LIM domain kinase 2): 0.0% of control activity at 10uM
- TAOK1 (TAO kinase 1): 11.0% of control activity at 10uM
- PIP5K1A (phosphatidylinositol-4-phosphate 5-kinase type 1 alpha): 0.5% of control activity at 10uM
- BTK (Bruton tyrosine kinase): 1.3% of control activity at 10uM
- MYLK2 (myosin light chain kinase 2): 1.0% of control activity at 10uM
- SLK (STE20 like kinase): 0.1% of control activity at 10uM
- CDC42BPB (CDC42 binding protein kinase beta): 2.9% of control activity at 10uM
- EPHB2 (EPH receptor B2): 0.0% of control activity at 10uM
- PTK6 (protein tyrosine kinase 6): 0.0% of control activity at 10uM
- NLK (nemo like kinase): 3.9% of control activity at 10uM
- PDGFRB (platelet derived growth factor receptor beta): 0.0% of control activity at 10uM
- BMX (BMX non-receptor tyrosine kinase): 0.2% of control activity at 10uM
- EPHA2 (EPH receptor A2): 0.0% of control activity at 10uM
- MAP4K2 (mitogen-activated protein kinase kinase kinase kinase 2): 1.6% of control activity at 10uM
- MAP4K1 (mitogen-activated protein kinase kinase kinase kinase 1): 0.3% of control activity at 10uM
- FYN (FYN proto-oncogene, Src family tyrosine kinase): 0.0% of control activity at 10uM
- CSK (C-terminal Src kinase): 2.5% of control activity at 10uM
- TNK2 (tyrosine kinase non receptor 2): 0.0% of control activity at 10uM
- FLT1 (fms related receptor tyrosine kinase 1): 11.0% of control activity at 10uM
- PAK3 (p21 (RAC1) activated kinase 3): 4.0% of control activity at 10uM
- CIT (citron rho-interacting serine/threonine kinase): 3.8% of control activity at 10uM
- LYN (LYN proto-oncogene, Src family tyrosine kinase): 0.0% of control activity at 10uM
- EPHA3 (EPH receptor A3): 9.4% of control activity at 10uM
- TXK (TXK tyrosine kinase): 0.5% of control activity at 10uM
- TNK1 (tyrosine kinase non receptor 1): 0.0% of control activity at 10uM
- YES1 (YES proto-oncogene 1, Src family tyrosine kinase): 0.1% of control activity at 10uM
- MAP4K5 (mitogen-activated protein kinase kinase kinase kinase 5): 0.7% of control activity at 10uM
- EPHA4 (EPH receptor A4): 0.0% of control activity at 10uM
- DMPK (DM1 protein kinase): 0.1% of control activity at 10uM
- EPHB6 (EPH receptor B6): 1.2% of control activity at 10uM
- KDR (kinase insert domain receptor): 15.0% of control activity at 10uM
- EPHA5 (EPH receptor A5): 0.2% of control activity at 10uM
- FLT3 (fms related receptor tyrosine kinase 3): 3.4% of control activity at 10uM; 4.8% of control activity at 10uM; 0.7% of control activity at 10uM; 5.2% of control activity at 10uM
- CDK4 (cyclin dependent kinase 4): 5.4% of control activity at 10uM
- KIT (KIT proto-oncogene, receptor tyrosine kinase): 0.5% of control activity at 10uM; 1.0% of control activity at 10uM; 3.4% of control activity at 10uM; 0.3% of control activity at 10uM
- ROS1 (ROS proto-oncogene 1, receptor tyrosine kinase): 0.8% of control activity at 10uM
- MARK3 (microtubule affinity regulating kinase 3): 4.8% of control activity at 10uM
- NUAK2 (NUAK family kinase 2): 9.8% of control activity at 10uM
- TGFBR1 (transforming growth factor beta receptor 1): 0.8% of control activity at 10uM
- HIPK4 (homeodomain interacting protein kinase 4): 8.8% of control activity at 10uM
- PRKCD (protein kinase C delta): 9.8% of control activity at 10uM
- ALK (ALK receptor tyrosine kinase): 0.4% of control activity at 10uM
- SYK (spleen associated tyrosine kinase): 1.4% of control activity at 10uM
- CSF1R (colony stimulating factor 1 receptor): 0.1% of control activity at 10uM
- EPHB4 (EPH receptor B4): 0.0% of control activity at 10uM
- PIP4K2B (phosphatidylinositol-5-phosphate 4-kinase type 2 beta): 5.4% of control activity at 10uM
- STK36 (serine/threonine kinase 36): 1.0% of control activity at 10uM
- ACVRL1 (activin A receptor like type 1): 2.7% of control activity at 10uM
- HCK (HCK proto-oncogene, Src family tyrosine kinase): 0.2% of control activity at 10uM
- ERBB4 (erb-b2 receptor tyrosine kinase 4): 0.8% of control activity at 10uM
- SRC (SRC proto-oncogene, non-receptor tyrosine kinase): 0.1% of control activity at 10uM
- TEK (TEK receptor tyrosine kinase): 0.3% of control activity at 10uM
- AAK1 (AP2 associated kinase 1): 13.0% of control activity at 10uM
- MINK1 (misshapen like kinase 1): 14.0% of control activity at 10uM
- PRKACB (protein kinase cAMP-activated catalytic subunit beta): 2.5% of control activity at 10uM
- ABL2 (ABL proto-oncogene 2, non-receptor tyrosine kinase): 0.1% of control activity at 10uM
- PRKACA (protein kinase cAMP-activated catalytic subunit alpha): 1.6% of control activity at 10uM
- JAK3 (Janus kinase 3): 0.3% of control activity at 10uM
- STK16 (serine/threonine kinase 16): 15.0% of control activity at 10uM
- EPHA8 (EPH receptor A8): 0.2% of control activity at 10uM
- FGFR3 (fibroblast growth factor receptor 3): 2.6% of control activity at 10uM; 1.0% of control activity at 10uM
- ERBB3 (erb-b2 receptor tyrosine kinase 3): 0.0% of control activity at 10uM
- TESK1 (testis associated actin remodelling kinase 1): 0.0% of control activity at 10uM
- PKN1 (protein kinase N1): 15.0% of control activity at 10uM
- TIE1 (tyrosine kinase with immunoglobulin like and EGF like domains 1): 5.8% of control activity at 10uM
- EPHA1 (EPH receptor A1): 0.0% of control activity at 10uM
- AURKC (aurora kinase C): 9.9% of control activity at 10uM
- STK32B (serine/threonine kinase 32B): 1.1% of control activity at 10uM
- PRKD2 (protein kinase D2): 6.4% of control activity at 10uM
- EGFR (epidermal growth factor receptor): 0.3% of control activity at 10uM; 0.5% of control activity at 10uM; 0.0% of control activity at 10uM; 0.4% of control activity at 10uM
- BLK (BLK proto-oncogene, Src family tyrosine kinase): 0.1% of control activity at 10uM
- PIK3C2B (phosphatidylinositol-4-phosphate 3-kinase catalytic subunit type 2 beta): 11.0% of control activity at 10uM
- HUNK (hormonally up-regulated Neu-associated kinase): 9.0% of control activity at 10uM
- DDR1 (discoidin domain receptor tyrosine kinase 1): 0.3% of control activity at 10uM
- ACVR2A (activin A receptor type 2A): 0.8% of control activity at 10uM
- CDKL3 (cyclin dependent kinase like 3): 0.1% of control activity at 10uM
- MAP4K3 (mitogen-activated protein kinase kinase kinase kinase 3): 1.4% of control activity at 10uM
- RIPK2 (receptor interacting serine/threonine kinase 2): 0.0% of control activity at 10uM
- LCK (LCK proto-oncogene, Src family tyrosine kinase): 0.1% of control activity at 10uM
- PRKD3 (protein kinase D3): 11.0% of control activity at 10uM
- PDGFRA (platelet derived growth factor receptor alpha): 9.9% of control activity at 10uM
- FER (FER tyrosine kinase): 0.9% of control activity at 10uM
- SRMS (src-related kinase lacking C-terminal regulatory tyrosine and N-terminal myristylation sites): 8.6% of control activity at 10uM
- MAP3K11 (mitogen-activated protein kinase kinase kinase 11): 8.8% of control activity at 10uM
- SRPK3 (SRSF protein kinase 3): 11.0% of control activity at 10uM
- LTK (leukocyte receptor tyrosine kinase): 1.2% of control activity at 10uM
- MAP3K2 (mitogen-activated protein kinase kinase kinase 2): 2.2% of control activity at 10uM
- TEC (tec protein tyrosine kinase): 3.7% of control activity at 10uM
- FGR (FGR proto-oncogene, Src family tyrosine kinase): 0.2% of control activity at 10uM
- MAP2K5 (mitogen-activated protein kinase kinase 5): 0.6% of control activity at 10uM
- BMP2K (BMP2 inducible kinase): 1.8% of control activity at 10uM
- BMPR1B (bone morphogenetic protein receptor type 1B): 0.1% of control activity at 10uM
- EPHA6 (EPH receptor A6): 0.0% of control activity at 10uM

Compound: WH-4-023
